Organism: Homo sapiens
Source: Harmonizome dataset PFOCR Pathway Figure Associations 2024
Set type: pathway
Association: protein-pathway associations extracted from figures in published literature
Measurement: association by literature curation

Genes (12):
NQO1, TLR4, CDK2, STAT3, MTOR, BAD, BAX, MYD88, CDK1, MEI1, JAK2, BID

Gene list: PMC10224166__F4
Anti-cancer effects and mechanism of atractylenolide I, II, and III (Pathway Figure Optical Character Recognition, )
Study: PMC10224166
Link: https://pfocr.wikipathways.org/figures/PMC10224166__F4.html
